Organism: Homo sapiens
Source: miEAA, HMDD precursor

microRNAs (3):
- hsa-mir-373
- hsa-mir-429
- hsa-mir-520c

microRNA set: Fibrosarcoma
